Transcription factor: PPARD (peroxisome proliferator activated receptor delta)
Species: Homo sapiens
Database: ChEA3, Enrichr query co-occurrence library
Content: the 300 genes that most often appear with the factor in gene lists submitted for enrichment analysis

Co-occurring genes (299):
PXDN, BHLHE40, NCOA3, CDKN1A, HOOK2, EGR1, JUN, VEGFA, JUNB, AURKB, SMAD3, FOS, SERPINE1, MYC, DDIT4, CEBPB, LRIG1, FOSL2, DUSP12, CD44, NCOR2, CCND1, SLC2A1, RARA, TRAF3,
STAT3, DUSP6, PTP4A3, MRTFA, FOXO3, IER3, FLNB, NDRG1, PDPK1, CELSR1, PRNP, PPARG, NFKBIA, HMOX1, KLF4, TINAGL1, SOCS3, ATF3, RUNX1, ICAM1, STAT1, PKN1, HIF1A, TNFAIP3, KLF6,
ETS1, CTDSP2, HOOK1, TRIB1, DDR2, ZFP36, NR3C1, SDC4, POLR1G, SGK1, BTG2, BCL6, PIK3R1, SMAD7, ZFP36L1, TGFBR2, PTGS2, DLEC1, NFE2L2, ZMIZ1, IRS2, BCL3, RXRA, NR4A1, CEBPD,
EPAS1, INSIG1, GADD45B, LDLR, MAFF, SLC7A5, KDM6B, GADD45A, NOTCH1, EPHA2, SRC, LMNA, EGFR, TGFB1, ITM2C, HHAT, FANCA, PFKFB3, GATD3, FGFR1, PRKCSH, MYH9, ETS2, LONP1, CHEK2,
SQSTM1, PLAUR, IRF1, PGAP3, MEF2D, TGM2, FURIN, ACTN1, NFIL3, CLIC4, AHNAK, CSTB, HMGA1, HBEGF, IGFBP3, SREBF1, PLEC, ABCA1, JUP, TNS1, VDR, SMIM29, JUND, FOSL1, HSPB1,
DUSP5, ARID5B, NFKB2, TXNIP, MELTF, ID2, COL1A1, NR1D1, TIMP2, ID3, IGF1R, NFIC, TCF7L2, PITRM1, NFKB1, RARG, TNIP1, ST3GAL1, ITGA5, SULF2, MXD1, GRN, MCL1, PTPRF, FN1,
PMEPA1, RHOB, FKBP5, TSC22D3, GDF15, C1D, CITED2, THBS1, CCN1, FASN, CEBPA, ADM, DNPEP, RGS2, CNTN1, GSN, PHLDA1, APP, PLPPR3, SCARB1, ZFP36L2, BMAL1, PLAU, IL1B, SERPINB8,
ACTB, MKNK2, KLF5, TPM1, MYO10, PIGU, SH3PXD2A, VIM, CXCR4, APOE, EDN1, NRP1, ECE1, PRKCA, COL4A1, MMP2, PGF, SMOX, MGLL, EMP1, NIBAN2, PTPN1, REXO2, FYN, PRDM1,
PRKCD, ERRFI1, CD9, FOSB, CCN2, LPIN1, MT2A, HIVEP2, HECA, NFKBIZ, BAG3, TNFRSF21, SLC6A6, CTSD, SREBF2, NR4A2, TUBB6, KLF9, RELB, EFNA2, TNFRSF1B, ABL1, TEAD1, MMP14, CCND3,
NAV2, RORA, FSCN1, NECTIN1, FHL2, CD82, MAFB, AFF1, ITGA6, FOXO1, HSPG2, ESR1, RHBDF2, THRA, SOX9, ADRB2, MAP4K4, RALGDS, IRAK2, CCL2, ADGRG1, ZBTB7A, PTK2B, ZYX, DUSP4,
MAF, PML, BTG1, LGALS3, ATXN1, ARL4C, PLXNA1, POLR1B, ZFHX3, KLF13, SOX4, TGFBI, NPC1, MAP2K3, PDGFA, SLC7A1, KLF2, STK10, GNPDA1, SEMA4B, ANXA2, CCND2, SOD2, SHC1, PPARA,
RAB31, ID1, DHX8, AHR, BCL2L1, BCL2, FOXP1, TIAM1, CSRP1, EHD1, CXCL10, TLE3, TIMP3, GRB10, XBP1P1, MTCH1, STAT6, SDC1, RELA, GSE1, TNC, MXI1, IL1RN, CSF1
